GO term: protein hydroxylation
Species: Gallus gallus
Database: Gene Ontology annotations
Description: The addition of a hydroxy group to a protein amino acid.
Identifier: GO:0018126
Synonyms: protein amino acid hydroxylation
Parent terms: is a protein modification process
Child terms with annotated genes: peptidyl-lysine hydroxylation (1); peptidyl-proline hydroxylation (1)
Aspect: biological process
Evidence codes: ISS sequence or structural similarity

Genes annotated directly (1):
- JMJD4 (jumonji domain containing 4): involved in, ISS

Further genes annotated to more specific terms (2):
JMJD6, P3H2
